Organism: Danio rerio
Source: Gene Ontology annotations
Aspect: molecular function
Further genes annotated only to more specific terms: 530
Evidence codes: IBA biological aspect of ancestor; IEA electronic annotation; ISS sequence or structural similarity

Genes annotated directly (3):
- bkgd (beta-keto-L-gulonate decarboxylase): enables, ISS; IBA
- iah1 (isoamyl acetate hydrolyzing esterase 1 (putative)): enables, IEA; IBA
- pgap3 (post-GPI attachment to proteins phospholipase 3): enables, ISS; IBA

Genes annotated directly: enables, IEA (20):
acy3.2 nt5e fen1 nocta tatdn1 tatdn3 pgap1 dbr1 notum1a fan1 notum1b si:dkey-177p2.18 ercc5 plb1 aspa acy3.1 enpp2 exo1 noctb enpp2l

GO term: hydrolase activity, acting on ester bonds
Catalysis of the hydrolysis of any ester bond.
Identifier: GO:0016788
Synonyms: esterase activity
Parent terms: is a hydrolase activity
Child terms with annotated genes: single-stranded DNA endonuclease activity (3); exonuclease activity (47); sulfuric ester hydrolase activity (14); lipase activity (88); thiolester hydrolase activity (34); DNA endonuclease activity, producing 5'-phosphomonoesters (10); DNA endonuclease activity, producing 3'-phosphomonoesters (3); RNA endonuclease activity producing 5'-phosphomonoesters, hydrolytic mechanism (20); double-stranded RNA-specific ribonuclease activity (2); phosphoric ester hydrolase activity (334); flap endonuclease activity (6); carboxylic ester hydrolase activity (88); N-acetyltaurine hydrolase activity (1); double-stranded DNA endonuclease activity (2)
